mRNA cytidine N-acetyltransferase activity
Sus scrofa, Gene Ontology annotations

Catalysis of the reaction: a cytidine in mRNA + acetyl-CoA + ATP + H2O = ADP + an N(4)-acetylcytidine in mRNA + CoA + H+ + phosphate.

Identifier: GO:0106162
Parent terms: is a N-acetyltransferase activity; is a catalytic activity, acting on a nucleic acid
Aspect: molecular function
Evidence codes: IBA biological aspect of ancestor; IEA electronic annotation

Genes annotated directly (1):
- NAT10 (N-acetyltransferase 10): enables, IBA; IEA
